Organism: Homo sapiens
Source: miEAA, NPInter mature

microRNAs (17):
- hsa-miR-15b-5p
- hsa-miR-195-3p
- hsa-miR-497-3p
- hsa-miR-27b-3p
- hsa-miR-16-1-3p
- hsa-miR-301b-3p
- hsa-miR-493-5p
- hsa-miR-503-3p
- hsa-miR-181b-3p
- hsa-miR-424-5p
- hsa-miR-103a-2-5p
- hsa-miR-299-3p
- hsa-miR-1226-3p
- hsa-miR-543
- hsa-miR-760
- hsa-miR-4262
- hsa-miR-155-3p

microRNA set: ZDHHC4
